Organism: Homo sapiens
Source: Harmonizome dataset CTD Gene-Disease Associations
Set type: disease
Association: gene-disease associations by manual literature curation
Measurement: association by literature curation

Genes (159):
NDRG2, SOD1, CASP9, ILK, ADORA1, BAD, C3, CYCS, SOD2, HTRA2, FOS, TNF, CASP3, MAPK3, MAPK1, IL6, CCL2, VEGFA, AGT, CDKN1B, TP53, NOS2, JUN, PDGFB, BDNF,
RELA, PECAM1, ABCB1, CAT, MAPK8, NFKBIA, TGFB1, VCAM1, SELP, CD40LG, HMOX1, IFNG, THBS1, RAC1, NPPB, NPPA, DUSP1, CXCL8, APP, BCL2, EGR1, ICAM1, CCL11, F2, F2R,
IL1B, BAX, CDKN1A, NOS3, IL4, LEP, CYP3A4, SPP1, NFKB1, CCND1, TH, HSPB1, NCF1, FAS, CYP2D6, HSF1, FN1, AKT1, MPO, COX5A, CD86, DDIT3, IL13, EGFR, CTNNB1,
SRC, CYP2C8, MAP2K1, APOE, PPP1R12A, CLU, PF4, PTGS2, PRKCB, HSPA5, TNFRSF11B, TFRC, COL1A1, MYC, CYBA, BCL2L1, STAR, CYP3A5, NR1I2, CDH1, SERPINE1, CXCL10, COL3A1, CCNE1, EIF4EBP1,
RAN, IL2, EDN1, MMP9, IGF1, ACTB, ATF3, CASP8, CAV1, CD151, ITGB3, ATP5F1B, CYP2C9, TNFRSF10B, CXCL12, CCL5, GFAP, GSK3B, FOXO1, HSPD1, ABCA1, MTOR, TIMP1, CDK5, NAMPT,
CD8A, CRP, PDIA3, CAMK4, CCN2, JUNB, PTEN, GJA1, C5, EDNRA, VIM, GSTP1, FGF2, PDZK1, RB1, CALR, GSTM1, ATP2A2, ADRB1, CDK4, CYBB, STAT3, ACACB, POR, LHB,
CFLAR, YWHAE, IGF2, CCND3, CCL3, CCNA2, PRL, NPY, EDNRB

Set: Ischemic Attack, Transient
Link: http://ctdbase.org/detail.go?type=disease&acc=MESH:D002546
